Organism: Caenorhabditis elegans
Source: WormEnrichr library GO Molecular Function GeneRIF
Set type: genes linked to the term through PubMed papers that mention both

Genes (20):
abts-1 aqp-8 clc-1 clh-3 dop-2 erm-1 exc-4 gck-3 kcc-2 lgc-35 lgc-46 madd-4 mek-2 mod-1 mpk-1 ser-1 ser-5 tmc-1 unc-7 wnk-1

Set: chloride channel activity (GO:0005254)
